Organism: Bos taurus
Source: Gene Ontology annotations
Aspect: biological process
Evidence codes: IBA biological aspect of ancestor; IDA direct assay; IEA electronic annotation; ISS sequence or structural similarity

Genes annotated directly (7):
- TIRAP (TIR domain containing adaptor protein): involved in, IBA; IEA
- FCGR2B (Fc gamma receptor IIb): involved in, IBA
- LY96 (lymphocyte antigen 96): involved in, ISS
- CD14 (CD14 molecule): involved in, ISS
- HMGB1 (high mobility group box 1): involved in, IDA PMID:17417641
- RIPK2 (receptor interacting serine/threonine kinase 2): involved in, ISS; IEA
- FCGR2A (Fc fragment of IgG receptor IIa): involved in, IBA

Genes annotated directly: involved in, IEA (31):
HSPB1 RIPK1 WNT5A PTPRC CYBA C1QTNF4 PYCARD ARHGEF2 THBS1 PLCG2 IL6 TLR3 IFIH1 TNFRSF8 TWIST1 FZD5 ADAM17 SELENOK STAT3 MMP8 AGER EPHB2 SYK ADAM10 TLR9
FADD TGFB1 IL23A SPHK2 IL12B CLEC7A

Genes annotated directly: involved in, IEA; ISS (4):
CCL3, LBP, LEP, DHX9

GO term: positive regulation of tumor necrosis factor production
Any process that activates or increases the frequency, rate or extent of tumor necrosis factor production.
Identifier: GO:0032760
Synonyms: positive regulation of TNF production; positive regulation of TNF-alpha production; positive regulation of tumor necrosis factor-alpha production; up regulation of tumor necrosis factor production; up-regulation of tumor necrosis factor production; upregulation of tumor necrosis factor production
Parent terms: is a regulation of tumor necrosis factor production; is a positive regulation of tumor necrosis factor superfamily cytokine production
Regulates: positively regulates tumor necrosis factor production
